Transcription factor: ZNF354C (zinc finger protein 354C)
Species: Homo sapiens
Database: ChEA3 tissue library, osteoblast
Content: genes co-expressed with the factor in samples of this tissue

Co-expressed genes (300):
ZNF615, TRAPPC11, PPM1A, ZNF441, BRD10, NIPBL, RBM12B, MKLN1, CASD1, ZKSCAN8, ETAA1, LATS1, NF1, ZNF12, ZBTB11, MON2, KCTD3, SCAF11, CMTR2, ZXDB, DOP1A, ELK4, HCFC2, ZNF623, FBXO3,
KIAA0232, SCAF8, ARHGEF12, ZNF148, LPGAT1, HYCC2, BAG5, BPTF, LMBR1, MED13, PTAR1, ZNF112, ZYG11B, SOS2, SP1, MAN1A2, AHNAK, RALGAPA1, ZNF800, TAOK1, FRS2, BMPR2, UBE4A, CNOT6L, MIA3,
SLC38A2, SMAD4, HECTD1, AKAP11, BRAF, ZNF510, NHLRC2, RNF139, LCA5, SETX, ZBTB33, NOTCH2, ASH1L, OR2C3, NAPEPLD, SETD2, RALGAPB, CGGBP1, ZBTB14, PDS5A, ASB7, PAXBP1, SOS1, CPNE3, ZBTB1,
CAMSAP2, ARHGAP32, ZNF33A, SNRK, TRAPPC8, MAP3K2, ZNF81, SMARCAD1, XRN1, SPAST, UBXN7, SPIN1, USP34, ARID4B, ZC3H11A, ZFYVE16, UBN2, TMED10, MED23, ATP11B, KRIT1, TNKS2, TNKS, SIKE1, ARID2,
KMT2C, ZMYM4, KLHL9, ZNF181, MORC3, ZNF304, SPOPL, ZC2HC1A, PHF20L1, MARCHF7, PRKAR1A, TRIM13, UBR2, WDR35, PIKFYVE, RAPGEF2, BMI1, ICE1, ZFP28, TTBK2, DDX6, DPP8, UBE3A, NUFIP2, PDZD8,
FOXJ3, ZNF624, SMAD5, GAB1, SMG1, GABPA, ANKRD50, CFAP97, PLEKHM3, CAPN7, FBXO11, NR2C2, NSD3, USP24, ZNF17, ZNF45, USP38, NCOA2, YTHDC2, PDIK1L, PCNX1, PGAP1, ZNF398, DSTYK, ZNF879,
FKTN, ANKRD13C, TRIM4, RBAK, ZNF75D, RBM26, ARB2A, FBXL3, ZNF197, TJP1, FBXL17, MTX3, ZMYND11, ATG2B, GSK3B, MYSM1, GTF2I, DNAJB14, EXOC8, RAB30, CCNT2, ZNF134, TRIM33, SERAC1, ZFYVE9,
EPC2, BMPR1A, ANKRD18EP, TEAD1, ARMCX5, ZNF655, PAN3, FAT4, BICRAL, SESTD1, VPS36, RIMKLB, ATAD2B, ZSCAN23, TDRD3, ZNF776, ANKRD17, TBC1D5, PTPRG, PLEKHA8, GPATCH2L, ARHGAP35, FER, AFF4, MTDH,
PEX1, PHIP, ZNF621, ATMIN, ZNF780B, BCLAF3, ZNF227, TASOR, SENP6, REV1, ZFHX4, KMT2E, TAF1, ZNF436, JMY, ZBTB41, ZNF518A, ZKSCAN1, TOR1AIP1, ZNF507, TMEM248, DENND4C, SLK, MIER3, GPCPD1,
PGGT1B, BNIP2, DICER1, SPRED1, SGMS2, TMEM168, RCOR3, FBXW2, KIDINS220, ZBTB10, ARHGAP5, NSD1, UBTD2, KIF27, DDI2, COG3, SMCHD1, DMXL1, ATXN7, SHPRH, STRN, TMEM106B, DCAF17, SNX13, ZFP30,
SP3, KMT2A, NRIP1, ZNF570, CEP85L, DNAJC27, ZNF420, LNPEP, ZNF594, RNF19A, NAALADL2, SGMS1, MYNN, RBFOX2, FHIP2A, TM9SF2, SAMD8, RP11-777F6.3, ZNF638, STAG1, HOOK3, ZNF548, MRPS31P5, RPS6KA3, RNF103,
NAA30, VPS54, UBR5, KCNIP4, PRKD3, ULK2, ZNF287, RANBP2, ZFP62, S100PBP, ZNF260, VPS13B, RP11-632K20.7, NKTR, RUFY2, SLC9A6, PYGO1, RPS6KB1, CHIC1, ZFAND4, ELF2, ZBTB37, ESYT2, BTAF1, PIK3R4
